Structure: antennal lobe glomerulus VA5
Species: Drosophila melanogaster
Database: Alliance of Genome Resources curated wild-type expression
Description: Ventro-anterior glomerulus of the adult antennal lobe. It lies lateral to glomerulus VC2 and ventromedial to the lateral compartment of glomerulus VA1.
Identifier: FBbt:00003937
Synonyms: antennal glomerulus VA5
Parent terms: is a adult olfactory antennal lobe glomerulus

Genes expressed here (2):
- Or46a (Odorant receptor 46a): (adult stage, in situ reporter) PMID:15247920
- Or49b (Odorant receptor 49b): (adult stage, in situ reporter) PMID:16139208; (adult stage, in situ reporter) PMID:16139209
